protein ufmylation
Caenorhabditis elegans, Gene Ontology annotations

Covalent attachment of the ubiquitin-like protein UFM1 to another protein.

Identifier: GO:0071569
Parent terms: is a protein modification by small protein conjugation
Aspect: biological process
Evidence codes: IBA biological aspect of ancestor; IEA electronic annotation

Genes annotated directly (4):
- ufm-1 (Ubiquitin-fold modifier 1): involved in, IEA
- ufc-1 (Ubiquitin-fold modifier-conjugating enzyme 1): involved in, IEA
- ufl-1 (E3 UFM1-protein ligase 1 homolog): involved in, IEA
- uba-5 (Ubiquitin-like modifier-activating enzyme 5): involved in, IBA
